SREK1
Homo sapiens, miEAA, miRTarBase mature

microRNAs (42):
- hsa-miR-6757-5p
- hsa-miR-646
- hsa-let-7d-5p
- hsa-miR-16-5p
- hsa-miR-4524b-5p
- hsa-miR-2276-5p
- hsa-miR-4803
- hsa-miR-8485
- hsa-miR-2909
- hsa-miR-6838-5p
- hsa-miR-513b-5p
- hsa-miR-15a-5p
- hsa-miR-103a-3p
- hsa-miR-195-5p
- hsa-miR-15b-5p
- hsa-miR-4305
- hsa-miR-517-5p
- hsa-miR-4801
- hsa-miR-3161
- hsa-miR-603
- hsa-miR-7973
- hsa-miR-4696
- hsa-miR-424-5p
- hsa-miR-6892-3p
- hsa-miR-218-5p
- hsa-miR-7157-5p
- hsa-miR-642a-5p
- hsa-miR-1-3p
- hsa-miR-766-3p
- hsa-miR-21-5p
- hsa-miR-587
- hsa-miR-4310
- hsa-miR-497-5p
- hsa-miR-4524a-5p
- hsa-miR-3162-5p
- hsa-miR-503-5p
- hsa-miR-4731-3p
- hsa-miR-130b-5p
- hsa-miR-3925-3p
- hsa-miR-599
- hsa-miR-107
- hsa-miR-3124-3p
